# milk ejection reflex (GO:0060156)

Organism: Rattus norvegicus
Source: miEAA, GO Annotations indirect mature

microRNAs (1):
- rno-miR-1-3p
